KCNH4 (Homo sapiens): relations recorded in curated interaction databases

KCNH4 interacts with ARFGEF1 (BioGRID) [PMID 33961781]; ARFGEF2 (BioGRID) [PMID 33961781]; DDX39A (BioGRID) [PMID 32393512]; E2F1 (BIND) [PMID 12808131]; MAX (BIND) [PMID 12808131]; MYC (BIND) [PMID 12808131]; RIGI (BioGRID) [PMID 32513696]; TUBB7P (BioGRID) [PMID 33961781].